Organism: Homo sapiens
Source: Harmonizome dataset HMDB Metabolites of Enzymes
Set type: metabolite
Association: protein-metabolite associations by manual literature curation
Measurement: association by literature curation

Genes (34):
APOA1, APOA4, APOA5, APOB, APOC3, APOE, CD36, CEL, CES1, CETP, CPT1A, CPT1B, CPT2, DGAT1, DGAT2, LIPA, LIPC, LIPE, LIPF, LIPG, LPL, MGLL, MOGAT1, MOGAT2, MOGAT3,
MTTP, P4HB, PLB1, PNLIP, PNLIPRP1, PNLIPRP2, PNPLA3, PNPLA4, SLC27A1

Set: TG(18:4(6Z,9Z,12Z,15Z)/24:1(15Z)/20:5(5Z,8Z,11Z,14Z,17Z))
Link: http://www.hmdb.ca/metabolites/HMDB55443
